ITP diphosphatase activity
Mus musculus, Gene Ontology annotations

Catalysis of the reaction: ITP + H2O = IMP + H+ + diphosphate.

Identifier: GO:0036220
Synonyms: inosine-5'-triphosphate pyrophosphohydrolase activity; ITP pyrophosphatase activity
Parent terms: is a nucleoside triphosphate diphosphatase activity
Aspect: molecular function
Evidence codes: EXP inferred from experiment; IBA biological aspect of ancestor; IEA electronic annotation; ISO sequence orthology

Genes annotated directly (1):
- Itpa (inosine triphosphatase (nucleoside triphosphate pyrophosphatase)): enables, EXP PMID:20081199; IEA; IBA; ISO
